dendritic branch point
Homo sapiens, Harmonizome dataset COMPARTMENTS Text-mining Protein Localization Evidence Scores

The part of a dendrite where the cell projection branches, giving rise to a dendritic branch. (Gene Ontology, GO_1990033)

Set type: cellular component
Association: protein-cellular component associations from automated text-mining of biomedical literature
Measurement: association by text-mining

Genes (20):
CKAP4 SEPTIN6 PHF1 SEPTIN7 DLG4 CORT FEN1 GRIA4 GAD1 GABBR1 SLC6A4 SEPTIN5 SYT1 NTS GAD2 VIM NSF PVALB CALB1 CHAT
